Organism: Danio rerio
Source: Gene Ontology annotations
Aspect: biological process
Evidence codes: IBA biological aspect of ancestor

Genes annotated directly (2):
- tmem64 (transmembrane protein 64): involved in, IBA
- tnfrsf11a (tumor necrosis factor receptor superfamily, member 11a, NFKB activator): involved in, IBA

GO term: positive regulation of bone resorption
Any process that activates or increases the frequency, rate or extent of bone resorption.
Identifier: GO:0045780
Synonyms: up regulation of bone resorption; up-regulation of bone resorption; upregulation of bone resorption
Parent terms: is a regulation of bone resorption; is a positive regulation of multicellular organismal process
Regulates: positively regulates bone resorption
